Organism: Arabidopsis thaliana
Source: Gene Ontology annotations
Aspect: biological process
Evidence codes: IEA electronic annotation

Genes annotated directly (2):
- TIP2;3 (tonoplast intrinsic protein 2;3): involved in, IEA
- DELTA-TIP (delta tonoplast integral protein): involved in, IEA

GO term: methylammonium transmembrane transport
The process in which methylammonium is transported across a membrane.
Identifier: GO:0072489
Synonyms: methylammonium membrane transport
Parent terms: is a methylammonium transport; is a transmembrane transport
